Organism: Mus musculus
Source: Alliance of Genome Resources curated wild-type expression (part 6 of 11)
Aspect: anatomical structure
Further genes annotated only to more specific terms: 830

Genes expressed here, continued:
- Sirpa: (TS28, RNA in situ) PMID:16602821; (TS23, RNA in situ) PMID:16602821; 1 more
- Klhl8: (TS28, knock-in reporter) PMID:24194600
- Foxd3 (forkhead box D3): (TS28, RNA in situ) PMID:16602821; (TS19, RNA in situ) PMID:16602821; 2 more
- Kdm4a: (TS21, RNA in situ) PMID:15618518
- Pibf1: (TS28, knock-in reporter) PMID:24194600
- Foxo3 (forkhead box O3): (TS23, RNA in situ) PMID:16602821; (TS28, RNA in situ) PMID:16602821; 3 more
- Ccna2: (TS28, RT-PCR); (TS23, RNA in situ) PMID:16602821; 3 more
- Cdc73: (TS23, RNA in situ) PMID:16602821; (TS28, RNA in situ) PMID:16602821; 1 more
- Slc39a3: (TS22, RNA in situ) PMID:14681479; (TS23, RNA in situ) PMID:21267068
- Disc1 (disrupted in schizophrenia 1): (TS25, immunohistochemistry) PMID:15381924
- Lrrn3: (TS28, RNA in situ) PMID:16602821; (TS19, RNA in situ) PMID:16602821; 2 more
- Bacc1: (TS28, knock-in reporter) PMID:24194600
- Pms1: (TS21, RNA in situ) PMID:15618518; (TS28, knock-in reporter) PMID:24194600
- Ano10: (TS17, RNA in situ) PMID:19059364
- Ppargc1b: (TS27, RNA in situ) PMID:16033648
- Esr2: (TS20, immunohistochemistry) PMID:17159139; (TS27, RNA in situ) PMID:15618518; 1 more
- Bcl2l2: (TS23, RNA in situ) PMID:16602821; (TS19, RNA in situ) PMID:16602821; 2 more
- Stx2: (TS28, knock-in reporter) PMID:24194600
- Ddi1: (TS22, RNA in situ) PMID:29788202; (TS17, RNA in situ) PMID:29788202
- Pik3r1: (TS23, RNA in situ) PMID:16602821; (TS19, RNA in situ) PMID:16602821; 2 more
- Kntc1: (TS28, knock-in reporter) PMID:24194600
- Smad2: (TS21, RNA in situ) PMID:15618518
- Nsun5 (NOL1/NOP2/Sun domain family, member 5): (TS28, knock-in reporter) PMID:24194600
- Tsg101: (TS28, RT-PCR)
- Slc1a3: (TS28, knock-in reporter) PMID:24194600; (TS23, RNA in situ) PMID:21267068; 1 more
- Ppm1e (protein phosphatase 1E (PP2C domain containing)): (TS23, RNA in situ) PMID:16602821; (TS19, RNA in situ) PMID:16602821; 1 more
- Micos13: (TS28, knock-in reporter) PMID:24194600
- Idh3b: (TS22, RNA in situ) PMID:14681479; (TS22, RNA in situ) PMID:17626619
- Tuba8: (TS28, RT-PCR) PMID:20466094
- Dixdc1: (TS19, RNA in situ) PMID:16378754; (TS19, RNA in situ) PMID:18629627; 1 more
- Cnot7: (TS28, western) PMID:21741365
- Myrip: (TS28, knock-in reporter) PMID:24194600
- Clca3a2: (TS28, RT-PCR) PMID:19210762
- Atmin (ATM interactor): (TS19, RNA in situ) PMID:16602821; (TS28, RNA in situ) PMID:16602821; 1 more
- Mansc1: (TS22, RNA in situ) PMID:14681479
- Esr1: (TS22, RNA in situ) PMID:14681479; (TS19, RNA in situ) PMID:7592654; 2 more
- Rogdi: (TS23, RNA in situ) PMID:16602821; (TS19, RNA in situ) PMID:16602821; 1 more
- Rac1: (TS28, RNA in situ) PMID:16602821; (TS19, RNA in situ) PMID:16602821; 1 more
- Brms1: (TS28, knock-in reporter) PMID:24194600
- Tnrc6a: (TS22, RNA in situ) PMID:14681479; (TS27, RNA in situ) PMID:16033648
- Tada1: (TS28, knock-in reporter) PMID:24194600
- Ndufa13: (TS19, RNA in situ) PMID:16602821; (TS22, RNA in situ) PMID:14681479; 2 more
- Nova1: (TS27, immunohistochemistry) PMID:9789075; (TS19, RNA in situ) PMID:16602821; 3 more
- Elavl3: (TS28, RNA in situ) PMID:16602821; (TS23, RNA in situ) PMID:16602821; 3 more
- Aurkb: (TS28, RT-PCR); (TS22, RNA in situ) PMID:14681479
- Sema3a: (TS23, RNA in situ) PMID:16602821; (TS19, RNA in situ) PMID:16602821; 2 more
- Hspb1: (TS28, RT-PCR); (TS28, knock-in reporter) PMID:24194600
- Fgf13: (TS22, RNA in situ) PMID:16123981; (TS22, RNA in situ) PMID:14681479; 2 more
- Arid1b: (TS22, RNA in situ) PMID:14681479
- Tdrkh: (TS27, RNA in situ) PMID:16033648
- Prpf40a: (TS22, RNA in situ) PMID:14681479; (TS19, RNA in situ) PMID:16602821; 2 more
- Mrpl51: (TS28, knock-in reporter) PMID:24194600
- Erc2 (ELKS/RAB6-interacting/CAST family member 2): (TS28, RNA in situ) PMID:16602821; (TS23, RNA in situ) PMID:16602821; 1 more
- Insm1: (TS22, RNA in situ) PMID:14681479
- Deup1: (TS28, knock-in reporter) PMID:24194600
- Hap1: (TS28, knock-in reporter) PMID:24194600; (TS22, RNA in situ) PMID:14681479; 1 more
- Cnppd1: (TS28, knock-in reporter) PMID:24194600
- Zdhhc23: (TS28, knock-in reporter) PMID:24194600
- Grik5: (TS23, RNA in situ) PMID:21267068
- Ackr5: (TS23, RNA in situ) PMID:16602821; (TS19, RNA in situ) PMID:16602821
- Mtus2: (TS23, RNA in situ) PMID:21267068
- Gpx6: (TS22, RNA in situ) PMID:14681479
- Cnot6: (TS28, western) PMID:21741365; (TS22, RNA in situ) PMID:14681479
- Park7: (TS23, RNA in situ) PMID:16602821; (TS28, RNA in situ) PMID:16602821; 1 more
- Ehmt2: (TS22, RNA in situ) PMID:14681479
- Try4: (TS28, knock-in reporter) PMID:24194600
- Rybp: (TS27, immunohistochemistry) PMID:16055728
- Osr2: (TS27, RNA in situ) PMID:15618518
- Krtap11-1: (TS22, RNA in situ) PMID:12466854
- Got1: (TS22, RNA in situ) PMID:14681479
- Inppl1: (TS22, RNA in situ) PMID:14681479; (TS23, RNA in situ) PMID:10610720
- Pdgfrb: (TS23, immunohistochemistry) PMID:1324805
- Pcgf1: (TS28, knock-in reporter) PMID:24194600
- Krtap3-3: (TS19, RNA in situ) PMID:16602821; (TS28, RNA in situ) PMID:16602821; 1 more
- Spag5: (TS24, RNA in situ) PMID:23351521; (TS22, RNA in situ) PMID:23351521; 2 more
- Sox4: (TS22, RNA in situ) PMID:14681479; (TS27, RNA in situ) PMID:15618518; 3 more
- Cox6c: (TS22, RNA in situ) PMID:14681479
- Extl3: (TS22, RNA in situ) PMID:14681479
- Mast3: (TS28, knock-in reporter) PMID:24194600
- Cilk1: (TS28, knock-in reporter) PMID:24194600
- Gnao1: (TS22, RNA in situ) PMID:14681479
- Cyp2j6 (cytochrome P450, family 2, subfamily j, polypeptide 6): (TS22, RNA in situ) PMID:14681479
- Etv1: (TS17, RNA in situ) PMID:15618518; (TS23, RNA in situ) PMID:16602821; 4 more
- Slc22a6: (TS28, RT-PCR)
- Ncor1: (TS22, RNA in situ) PMID:14681479; (TS28, RNA in situ) PMID:16602821; 2 more
- Sin3a: (TS23, RNA in situ) PMID:16602821; (TS21, RNA in situ) PMID:15618518; 2 more
- Col6a2: (TS28, knock-in reporter) PMID:24194600
- Insig2: (TS28, RNA in situ) PMID:16602821; (TS23, RNA in situ) PMID:16602821; 1 more
- Flot2: (TS28, RT-PCR)
- Prkd3: (TS17, RNA in situ) PMID:16377259; (TS22, RNA in situ) PMID:16377259; 1 more
- Cryaa: (TS22, RNA in situ) PMID:12466854
- Polr3e: (TS22, RNA in situ) PMID:14681479
- Pno1: (TS27, RNA in situ) PMID:16033648
- Tfap2e: (TS22, RNA in situ) PMID:15305293; (TS20, immunohistochemistry) PMID:15305293; 3 more
- Tph1: (TS23, RNA in situ) PMID:16602821; (TS19, RNA in situ) PMID:16602821; 1 more
- Cox5a: (TS22, RNA in situ) PMID:14681479
- Mtap: (TS22, RNA in situ) PMID:14681479
- Adarb2: (TS27, RNA in situ) PMID:16033648; (TS22, RNA in situ) PMID:14681479
- Rgma: (TS24, RNA in situ) PMID:23457482; (TS22, RNA in situ) PMID:15053976
- Lrpap1: (TS19, RNA in situ) PMID:16602821; (TS23, RNA in situ) PMID:16602821; 1 more
- Ptch2: (TS23, RNA in situ) PMID:16602821; (TS28, RNA in situ) PMID:16602821; 2 more
- Pyroxd1: (TS23, RNA in situ) PMID:16602821; (TS28, RNA in situ) PMID:16602821; 1 more
- Ank1: (TS19, RNA in situ) PMID:16602821; (TS28, RNA in situ) PMID:16602821
- Drd1: (TS28, RNA in situ) PMID:16602821; (TS23, RNA in situ) PMID:16602821; 2 more
- Prkch: (TS28, RT-PCR)
- Ccz1: (TS23, RNA in situ) PMID:21267068
- Fdxacb1: (TS28, knock-in reporter) PMID:24194600
- Slc20a1: (TS23, RNA in situ) PMID:21267068; (TS22, RNA in situ) PMID:14681479
- Matcap2: (TS28, knock-in reporter) PMID:24194600
- Lamc1: (TS19, RNA in situ) PMID:16602821; (TS28, RNA in situ) PMID:16602821; 2 more
- Zbtb16: (TS17, RNA in situ) PMID:7623123; (TS17, RNA in situ) PMID:7892256; 2 more
- Lama4: (TS28, knock-in reporter) PMID:24194600
- Csf1r: (TS19, RNA in situ) PMID:16602821; (TS28, RNA in situ) PMID:16602821; 1 more
- Map2k1: (TS22, RNA in situ) PMID:14681479
- Map3k2: (TS23, RNA in situ) PMID:16602821; (TS22, RNA in situ) PMID:14681479; 2 more
- Pax7: (TS20, RNA in situ) PMID:8756299; (TS28, knock-in reporter) PMID:24194600; 8 more
- Mir29b-1 (microRNA 29b-1): (TS28, northern) PMID:15845075; (TS27, northern) PMID:15845075
- Neurog3: (TS22, RNA in situ) PMID:14681479
- Shc2: (TS28, western) PMID:15716419
- Snrpf: (TS27, RNA in situ) PMID:16033648
- Slc10a4: (TS23, RNA in situ) PMID:21267068
- Zfp758 (zinc finger protein 758): (TS23, RNA in situ) PMID:16602821; (TS28, RNA in situ) PMID:16602821; 1 more
- Nipa1: (TS24, RNA in situ) PMID:20029941; (TS22, RNA in situ) PMID:20029941; 2 more
- Cbx1: (TS22, RNA in situ) PMID:14681479
- Pou4f3: (TS23, RT-PCR) PMID:21858141; (TS21, RNA in situ) PMID:15618518; 2 more
- Gas1: (TS22, RNA in situ) PMID:14681479; (TS23, RNA in situ) PMID:16602821; 7 more
- Cers4: (TS23, RNA in situ) PMID:21267068
- Mthfd2l: (TS17, RNA in situ) PMID:24733394; (TS20, RNA in situ) PMID:24733394; 1 more
- P2ry1: (TS28, RT-PCR)
- Uqcrc1: (TS22, RNA in situ) PMID:14681479
- Ngb: (TS28, western) PMID:27542528
- Hnrnpdl (heterogeneous nuclear ribonucleoprotein D-like): (TS27, RNA in situ) PMID:16033648; (TS23, RNA in situ) PMID:16602821; 3 more
- Itgb2: (TS28, RT-PCR)
- Clock: (TS28, western) PMID:41501308
- Aff3 (AF4/FMR2 family, member 3): (TS23, RNA in situ) PMID:16602821; (TS22, RNA in situ) PMID:14681479; 3 more
- Ptpn11: (TS28, RT-PCR); (TS21, immunohistochemistry) PMID:19727691; 2 more
- Zfp157: (TS19, knock-in reporter) PMID:23315963; (TS20, knock-in reporter) PMID:23315963
- Tmem9: (TS28, RNA in situ) PMID:16602821; (TS19, RNA in situ) PMID:16602821; 1 more
- Setdb1: (TS28, RNA in situ) PMID:16602821; (TS23, RNA in situ) PMID:16602821; 1 more
- Vps35: (TS28, RT-PCR)
- Mcrs1: (TS28, knock-in reporter) PMID:24194600
- AB041806: (TS19, RNA in situ) PMID:16602821; (TS23, RNA in situ) PMID:16602821; 1 more
- Ngf: (TS28, RT-PCR)
- Oasl2 (2'-5' oligoadenylate synthetase-like 2): (TS19, RNA in situ) PMID:16602821; (TS23, RNA in situ) PMID:16602821; 1 more
- Kif18a: (TS28, RNA in situ) PMID:16602821; (TS23, RNA in situ) PMID:16602821; 1 more
- Ndst3: (TS28, RNA in situ) PMID:16602821; (TS20, RT-PCR) PMID:12460940; 4 more
- Zfp36: (TS28, RT-PCR)
- Ceacam1: (TS23, RNA in situ) PMID:16602821; (TS28, RNA in situ) PMID:16602821; 1 more
- Srcin1: (TS28, knock-in reporter) PMID:24194600
- Atp5mg (ATP synthase membrane subunit g): (TS22, RNA in situ) PMID:14681479
- Guca1a (guanylate cyclase activator 1a (retina)): (TS28, RNA in situ) PMID:16602821; (TS23, RNA in situ) PMID:16602821; 1 more
- Slc15a2: (TS23, RNA in situ) PMID:21267068; (TS22, RNA in situ) PMID:14681479
- Marchf1: (TS23, RNA in situ) PMID:21267068
- Lin28a: (TS17, RNA in situ) PMID:18077221; (TS17, RNA in situ) PMID:20059953
- Ch25h: (TS28, knock-in reporter) PMID:24194600
- Gmppa: (TS19, RNA in situ) PMID:16602821; (TS23, RNA in situ) PMID:16602821; 1 more
- Mybl2: (TS21, RNA in situ) PMID:15618518
- Znrd2: (TS24, RNA in situ) PMID:10512749
- H2-DMb1: (TS28, RT-PCR)
- Dach2: (TS20, RNA in situ) PMID:11287190; (TS17, RNA in situ) PMID:11287190; 1 more
- Acvr1c: (TS28, knock-in reporter) PMID:24194600; (TS28, RNA in situ) PMID:16602821
- Gpr65: (TS28, RT-PCR)
- Sap18: (TS27, RNA in situ) PMID:15618518; (TS21, RNA in situ) PMID:15618518
- Ube2h: (TS28, RT-PCR)
- Magee2: (TS17, RT-PCR); (TS22, RT-PCR); 1 more
- Chaf1b: (TS22, RNA in situ) PMID:14681479; (TS22, RNA in situ) PMID:12466854
- Trim44: (TS23, RNA in situ) PMID:16602821; (TS28, RNA in situ) PMID:16602821; 1 more
- Gng7: (TS23, RNA in situ) PMID:16602821; (TS28, RNA in situ) PMID:16602821; 1 more
- Mgat5: (TS22, RNA in situ) PMID:14681479
- Rspo4: (TS23, RT-PCR) PMID:30146491; (TS20, RT-PCR) PMID:30146491; 2 more
- S100b: (TS22, RNA in situ) PMID:12466854; (TS22, RNA in situ) PMID:14681479
- Cpt2: (TS28, RNA in situ) PMID:16602821; (TS19, RNA in situ) PMID:16602821; 2 more
- Ms4a3: (TS18, immunohistochemistry) PMID:15704002; (TS24, immunohistochemistry) PMID:15704002; 1 more
- Bcs1l: (TS28, knock-in reporter) PMID:24194600
- Nol8: (TS27, RNA in situ) PMID:16033648
- Ube2e2: (TS28, knock-in reporter) PMID:24194600
- Ddx17: (TS19, RNA in situ) PMID:16602821; (TS28, RNA in situ) PMID:16602821; 1 more
- Ganab: (TS22, RNA in situ) PMID:14681479
- Setmar: (TS22, RNA in situ) PMID:14681479
- Fam181b: (TS18, RNA in situ) PMID:26407640; (TS21, RNA in situ) PMID:26407640
- Foxb1: (TS24, RNA in situ) PMID:8306889; (TS21, RNA in situ) PMID:15618518; 5 more
- Trp53: (TS28, RNA in situ) PMID:16602821; (TS28, RT-PCR); 3 more
- Rin3: (TS28, knock-in reporter) PMID:24194600
- Dgcr8 (DGCR8, microprocessor complex subunit): (TS28, RNA in situ) PMID:16602821; (TS19, RNA in situ) PMID:16602821; 2 more
- Cdk5rap2: (TS19, RNA in situ) PMID:16602821; (TS23, RNA in situ) PMID:16602821; 1 more
- Hars1 (histidyl-tRNA synthetase 1): (TS22, RNA in situ) PMID:14681479; (TS28, RT-PCR)
- Ldhb: (TS22, RNA in situ) PMID:14681479
- Arhgap44 (Rho GTPase activating protein 44): (TS19, RNA in situ) PMID:16602821; (TS28, RNA in situ) PMID:16602821; 1 more
- Rspo2: (TS20, RT-PCR) PMID:30146491; (TS17, RNA in situ) PMID:17035101; 5 more
- Calca: (TS25, RNA in situ) PMID:19062206
- Hsd3b6: (TS22, RNA in situ) PMID:14681479
- Ptpn2: (TS21, western) PMID:19727691; (TS21, RT-PCR) PMID:19727691
- Grm4: (TS23, RNA in situ) PMID:16602821; (TS28, RNA in situ) PMID:16602821; 1 more
- Map3k1 (mitogen-activated protein kinase kinase kinase 1): (TS28, RT-PCR)
- Adgrv1: (TS28, knock-in reporter) PMID:24194600
- Jup: (TS28, knock-in reporter) PMID:24194600; (TS28, RT-PCR)
- Bmyc: (TS23, RNA in situ) PMID:16602821; (TS28, RNA in situ) PMID:16602821; 1 more
- Kif1b: (TS28, RNA in situ) PMID:16602821; (TS19, RNA in situ) PMID:16602821; 2 more
- Ccnl2: (TS22, RNA in situ) PMID:14681479
- Nkx3-2: (TS23, RNA in situ) PMID:16602821; (TS19, RNA in situ) PMID:16602821; 2 more
- Pklr: (TS22, RNA in situ) PMID:17626619; (TS22, RNA in situ) PMID:14681479
- Atp1b2: (TS22, RNA in situ) PMID:14681479; (TS28, western) PMID:28373281
- Mc3r: (TS19, RNA in situ) PMID:16602821; (TS23, RNA in situ) PMID:16602821; 1 more
- Ndst1: (TS20, RT-PCR) PMID:12460940; (TS22, RT-PCR) PMID:12460940
- Bhlhe22: (TS19, RNA in situ) PMID:16602821; (TS23, RNA in situ) PMID:16602821; 3 more
- Ifng: (TS28, knock-in reporter) PMID:24194600
- Zic4: (TS27, RNA in situ) PMID:15618518; (TS23, RNA in situ) PMID:16602821; 3 more
- Ehhadh (enoyl-Coenzyme A, hydratase/3-hydroxyacyl Coenzyme A dehydrogenase): (TS28, RNA in situ) PMID:16602821; (TS19, RNA in situ) PMID:16602821; 2 more
- Th: (TS22, RT-PCR) PMID:23106268; (TS25, RNA in situ) PMID:15163631; 116 more
- Celf4: (TS27, RNA in situ) PMID:16033648
- Fgf11 (fibroblast growth factor 11): (TS19, RNA in situ) PMID:16602821; (TS28, RNA in situ) PMID:16602821; 2 more
- Mtf2: (TS22, RNA in situ) PMID:14681479
- F2r: (TS28, RNA in situ) PMID:16602821; (TS19, RNA in situ) PMID:16602821; 1 more
- Trak2: (TS28, western) PMID:23395375
- Zfp462: (TS19, RNA in situ) PMID:20059953; (TS17, RNA in situ) PMID:17207666; 1 more
- Mafg: (TS22, RNA in situ) PMID:14681479
- Nrep: (TS19, RNA in situ) PMID:16602821; (TS23, RNA in situ) PMID:16602821; 1 more
- Wnt2b: (TS17, RNA in situ) PMID:35831952; (TS17, RNA in situ) PMID:9584130; 4 more
- Maged2: (TS26, RT-PCR); (TS22, RT-PCR); 1 more
- Nxf1: (TS27, RNA in situ) PMID:16033648
- Dcaf10: (TS28, knock-in reporter) PMID:24194600
- Prokr1: (TS28, knock-in reporter) PMID:24194600
- Eva1c: (TS22, RNA in situ) PMID:12466854; (TS22, RNA in situ) PMID:14681479
- Arnt (aryl hydrocarbon receptor nuclear translocator): (TS17, RNA in situ) PMID:8589438; (TS17, immunohistochemistry) PMID:8589438; 3 more
- Dlk1: (TS22, RNA in situ) PMID:14681479; (TS22, RNA in situ) PMID:19515692
- Pskh1: (TS28, knock-in reporter) PMID:24194600
- Zwint (ZW10 interactor): (TS23, RNA in situ) PMID:16602821; (TS28, RNA in situ) PMID:16602821; 1 more
- Fzd9: (TS19, RNA in situ) PMID:35831952; (TS20, RNA in situ) PMID:17582687; 3 more
- Epb41l2: (TS23, RNA in situ) PMID:16602821; (TS19, RNA in situ) PMID:16602821; 1 more
- Rpl5: (TS27, RNA in situ) PMID:16033648
- Svop: (TS22, RNA in situ) PMID:14681479; (TS28, RT-PCR) PMID:19013223; 1 more
- Zfp39 (zinc finger protein 39): (TS21, RNA in situ) PMID:15618518
- Cxcr6: (TS28, RNA in situ) PMID:16602821; (TS23, RNA in situ) PMID:16602821; 1 more
- Tdrd7: (TS27, RNA in situ) PMID:16033648
- Slc22a8: (TS22, RNA in situ) PMID:14681479
- Fbxl22: (TS28, knock-in reporter) PMID:24194600
- B4galnt1: (TS22, RNA in situ) PMID:14681479; (TS23, RNA in situ) PMID:21267068
- Lamb3: (TS23, RNA in situ) PMID:16602821; (TS28, RT-PCR); 2 more
- Dusp10: (TS22, RNA in situ) PMID:14681479
- Nudt2: (TS22, RNA in situ) PMID:14681479
- Dennd2d: (TS28, knock-in reporter) PMID:24194600
- St8sia2: (TS23, RNA in situ) PMID:16602821; (TS28, RNA in situ) PMID:16602821; 1 more
- Mthfd1l: (TS19, RNA in situ) PMID:19948730; (TS22, RNA in situ) PMID:14681479; 3 more
- Nptx1: (TS19, RNA in situ) PMID:16602821; (TS28, RNA in situ) PMID:16602821; 1 more
- Bche: (TS22, RNA in situ) PMID:14681479
- Vps26b: (TS21, RNA in situ) PMID:15618518; (TS27, RNA in situ) PMID:15618518
- Cwc27: (TS28, knock-in reporter) PMID:24194600
- 4833439L19Rik: (TS23, RNA in situ) PMID:16602821; (TS19, RNA in situ) PMID:16602821; 1 more
- Mak16: (TS27, RNA in situ) PMID:16033648
- Gcsam (germinal center associated, signaling and motility): (TS28, RT-PCR)
- Clca3b: (TS28, RT-PCR) PMID:19210762
- Eif5a: (TS21, immunohistochemistry) PMID:20458750
- Dlg2: (TS23, RNA in situ) PMID:16602821; (TS28, RNA in situ) PMID:16602821; 1 more
- Abl1: (TS22, RNA in situ) PMID:14681479
- Arrb2: (TS28, knock-in reporter) PMID:24194600
- Prlr: (TS28, RT-PCR)
- Aacs: (TS22, RNA in situ) PMID:14681479
- Gabra1: (TS28, RNA in situ) PMID:16602821; (TS23, RNA in situ) PMID:16602821
- Sdhd: (TS22, RNA in situ) PMID:14681479; (TS22, RNA in situ) PMID:17626619
- Snx5: (TS23, RNA in situ) PMID:16602821; (TS19, RNA in situ) PMID:16602821; 1 more
- Dnmt3b: (TS23, RNA in situ) PMID:21267068; (TS22, RNA in situ) PMID:14681479
- Asrgl1: (TS22, RNA in situ) PMID:14681479
- Nceh1: (TS23, RNA in situ) PMID:21267068
- Mrgpre: (TS28, knock-in reporter) PMID:24194600
- Mdh1: (TS22, RNA in situ) PMID:14681479
- Klhl5: (TS21, RNA in situ) PMID:15618518
- Dgcr2: (TS23, RNA in situ) PMID:16602821; (TS19, RNA in situ) PMID:16602821; 3 more
- Tab2: (TS22, RNA in situ) PMID:14681479
- Arhgap11a: (TS22, RNA in situ) PMID:14681479
- Rnf13 (ring finger protein 13): (TS28, knock-in reporter) PMID:24194600
- Dnajb3: (TS28, knock-in reporter) PMID:24194600
- Mad2l1: (TS21, RNA in situ) PMID:15618518
- Kif21a: (TS28, western) PMID:22465342; (TS17, immunohistochemistry) PMID:22465342; 2 more
- Ywhae: (TS22, RNA in situ) PMID:14681479
- Uqcrq: (TS22, RNA in situ) PMID:14681479
- Plat: (TS28, knock-in reporter) PMID:24194600
- Ywhah: (TS23, RNA in situ) PMID:16602821; (TS19, RNA in situ) PMID:16602821; 3 more
- Lgi3: (TS21, RT-PCR) PMID:16545924; (TS26, RT-PCR) PMID:16545924; 2 more
- Rab27b: (TS28, knock-in reporter) PMID:24194600
- Caml: (TS28, RNA in situ) PMID:16602821; (TS23, RNA in situ) PMID:16602821; 1 more
- Tspo: (TS19, RNA in situ) PMID:16602821; (TS23, RNA in situ) PMID:16602821; 1 more
- Mta2: (TS27, RNA in situ) PMID:15618518; (TS21, RNA in situ) PMID:15618518; 2 more
- Prmt2 (protein arginine N-methyltransferase 2): (TS27, RNA in situ) PMID:16033648; (TS22, RNA in situ) PMID:14681479; 1 more
- Nr4a2: (TS22, western) PMID:19515692; (TS20, RNA in situ) PMID:23648512; 30 more
- Gstm7: (TS19, RNA in situ) PMID:16602821; (TS23, RNA in situ) PMID:16602821; 2 more
- Clcc1: (TS28, knock-in reporter) PMID:24194600
- Prkar2b: (TS28, RNA in situ) PMID:16602821; (TS19, RNA in situ) PMID:16602821; 2 more
- Zrsr2-ps1: (TS27, RNA in situ) PMID:16033648
- Pik3r3 (phosphoinositide-3-kinase regulatory subunit 3): (TS22, RNA in situ) PMID:14681479
- Osbpl1a: (TS19, RNA in situ) PMID:16602821; (TS28, RNA in situ) PMID:16602821; 1 more
- Pde4c: (TS28, knock-in reporter) PMID:24194600
- Entpd4 (ectonucleoside triphosphate diphosphohydrolase 4): (TS19, RNA in situ) PMID:16602821; (TS28, RNA in situ) PMID:16602821; 1 more
- Lrrtm1: (TS19, RNA in situ) PMID:16602821; (TS18, RNA in situ) PMID:16860615; 3 more
- Pou5f1: (TS19, RNA in situ) PMID:16602821; (TS23, RNA in situ) PMID:16602821; 1 more
- Fam20c: (TS28, knock-in reporter) PMID:24194600
- Flt3l: (TS23, RNA in situ) PMID:16602821; (TS28, RNA in situ) PMID:16602821; 1 more
- Idh2: (TS28, RT-PCR); (TS22, RNA in situ) PMID:17626619; 1 more
- Uhrf1: (TS21, RNA in situ) PMID:15618518; (TS17, RNA in situ) PMID:20059953
- Rufy3: (TS19, RNA in situ) PMID:16602821; (TS23, RNA in situ) PMID:16602821; 1 more
- Shox2: (TS21, RNA in situ) PMID:15618518; (TS23, RNA in situ) PMID:9466998; 13 more
- Pax5: (TS17, knock-in reporter) PMID:8001127; (TS21, RNA in situ) PMID:1283313; 13 more
- Gp1bb: (TS23, RNA in situ) PMID:16602821; (TS28, RNA in situ) PMID:16602821; 1 more
- Ubr4: (TS22, RNA in situ) PMID:14681479
- Htr5b: (TS19, RNA in situ) PMID:16602821; (TS28, RNA in situ) PMID:16602821; 2 more
- Prkca (protein kinase C, alpha): (TS22, RNA in situ) PMID:14681479; (TS28, RT-PCR)
- Mir411: (TS20, RNA in situ) PMID:27471470
- Tcf12: (TS19, RNA in situ) PMID:28958789; (TS27, RNA in situ) PMID:15618518; 5 more
- Ndufa10: (TS22, RNA in situ) PMID:14681479
- Ssbp3: (TS23, RNA in situ) PMID:16602821; (TS28, RNA in situ) PMID:16602821; 1 more
- Casp3: (TS19, RNA in situ) PMID:16602821; (TS23, RNA in situ) PMID:16602821; 2 more
- Cdh11: (TS28, RNA in situ) PMID:16602821; (TS26, immunohistochemistry) PMID:11731235; 5 more
- Sox14 (SRY (sex determining region Y)-box 14): (TS17, RNA in situ) PMID:15618518; (TS19, RNA in situ) PMID:10723729; 6 more
- Phgdh: (TS22, RNA in situ) PMID:14681479
- Lingo2: (TS17, RNA in situ) PMID:18848646
- Aqp11: (TS28, knock-in reporter) PMID:24194600
- Cd44: (TS28, RT-PCR)
- Ndufb8: (TS22, RNA in situ) PMID:14681479
- Tdrd12: (TS27, RNA in situ) PMID:16033648
- Cmpk1: (TS22, RNA in situ) PMID:14681479
- Nr2c2: (TS21, RNA in situ) PMID:15618518; (TS28, RT-PCR)
- Snrpn: (TS23, RNA in situ) PMID:21267068
- Pygo2: (TS28, knock-in reporter) PMID:24194600; (TS20, RNA in situ) PMID:15234002
- Gak: (TS23, RNA in situ) PMID:16602821; (TS19, RNA in situ) PMID:16602821; 1 more
- Slc25a13 (solute carrier family 25 (mitochondrial carrier, adenine nucleotide translocator), member 13): (TS23, RNA in situ) PMID:21267068
- Tmem132c: (TS17, RNA in situ) PMID:35690356
- Ccnd3: (TS23, RNA in situ) PMID:16602821; (TS28, RNA in situ) PMID:16602821; 1 more
- Mir9-2 (microRNA 9-2): (TS27, northern) PMID:15845075; (TS19, RNA in situ) PMID:23134481; 1 more
- Stradb: (TS23, RNA in situ) PMID:16602821; (TS28, RNA in situ) PMID:16602821; 1 more
- Rgs4: (TS19, RT-PCR) PMID:21541283; (TS22, RT-PCR) PMID:23106268; 2 more
- Kbtbd4: (TS23, RNA in situ) PMID:21267068
- L3mbtl1: (TS22, RNA in situ) PMID:14681479; (TS21, RNA in situ) PMID:15618518
- Fgf15: (TS21, RNA in situ) PMID:12915315; (TS22, RNA in situ) PMID:9310317; 9 more
- Ccdc88c: (TS28, knock-in reporter) PMID:24194600
- Tub: (TS20, RNA in situ) PMID:9700199; (TS28, RNA in situ) PMID:9700199
- Tiam1: (TS17, RT-PCR) PMID:23109420; (TS19, RT-PCR) PMID:23109420; 3 more
- Cenpf: (TS22, RNA in situ) PMID:14681479
- Map1lc3b: (TS19, RNA in situ) PMID:18069693; (TS21, RNA in situ) PMID:18069693; 1 more
- Abhd5: (TS23, RNA in situ) PMID:16602821; (TS28, RNA in situ) PMID:16602821; 1 more
- Ip6k1: (TS22, RNA in situ) PMID:14681479
- Rnf44: (TS21, RNA in situ) PMID:15618518
- Adora2b: (TS19, RNA in situ) PMID:16602821; (TS23, RNA in situ) PMID:16602821; 2 more
- Itpa: (TS22, RNA in situ) PMID:14681479
- Mtmr7: (TS22, RNA in situ) PMID:14681479; (TS23, RNA in situ) PMID:21267068; 3 more
- Cbx4: (TS26, RNA in situ) PMID:16786585
- Moxd1: (TS28, knock-in reporter) PMID:24194600
- Dtna: (TS19, RNA in situ) PMID:16602821; (TS28, RNA in situ) PMID:16602821; 1 more
- Ntrk3: (TS23, RNA in situ) PMID:16602821; (TS22, RNA in situ) PMID:14681479; 4 more
- Zfp638: (TS21, RNA in situ) PMID:15618518; (TS27, RNA in situ) PMID:16033648
- Hmgcs1: (TS22, RNA in situ) PMID:14681479
- Hoxb2: (TS21, RNA in situ) PMID:15618518
- Prpf3: (TS27, RNA in situ) PMID:16033648
- Nsfl1c: (TS28, RNA in situ) PMID:16602821; (TS23, RNA in situ) PMID:16602821; 1 more
- Enah: (TS26, western) PMID:10069337; (TS23, RNA in situ) PMID:16602821; 6 more
- Inpp5e (inositol polyphosphate-5-phosphatase E): (TS28, knock-in reporter) PMID:24194600
- Slc2a3: (TS19, RNA in situ) PMID:16602821; (TS28, RNA in situ) PMID:16602821; 3 more
- Me2: (TS22, RNA in situ) PMID:14681479
- Cldn1: (TS23, RNA in situ) PMID:16602821; (TS28, RNA in situ) PMID:16602821; 1 more
- Mrpl18: (TS28, knock-in reporter) PMID:24194600
- Nnat: (TS19, RNA in situ) PMID:16602821; (TS23, RNA in situ) PMID:16602821; 1 more
- Cdh15: (TS23, RNA in situ) PMID:16602821; (TS19, RNA in situ) PMID:16602821; 1 more
- Tcf4: (TS21, RNA in situ) PMID:15618518; (TS27, RNA in situ) PMID:15618518; 1 more
- Plp2 (proteolipid protein 2): (TS28, RNA in situ) PMID:16602821; (TS23, RNA in situ) PMID:16602821; 1 more
- Crhr2: (TS28, RNA in situ) PMID:16602821; (TS28, RT-PCR) PMID:15514029; 2 more
- Tmem176b: (TS22, RNA in situ) PMID:14681479
- Spef1 (sperm flagellar 1): (TS28, knock-in reporter) PMID:24194600
- Pknox2: (TS17, immunohistochemistry) PMID:12412021
- Clca3a1: (TS28, RT-PCR) PMID:19210762
- Gm3012: (TS23, RNA in situ) PMID:21267068
- Acss2: (TS22, RNA in situ) PMID:14681479
- Ndufb10: (TS22, RNA in situ) PMID:14681479
- Prdx2: (TS22, RNA in situ) PMID:14681479; (TS28, RT-PCR)
- Ifngr2: (TS22, RNA in situ) PMID:12466854; (TS22, RNA in situ) PMID:14681479
- Tesc: (TS17, RNA in situ) PMID:19345287; (TS19, RNA in situ) PMID:19345287
- Pcmtd1: (TS23, RNA in situ) PMID:21267068
- Sf3b1: (TS27, RNA in situ) PMID:16033648; (TS17, RNA in situ) PMID:11252167
- Trpv3: (TS19, RNA in situ) PMID:16602821; (TS28, RNA in situ) PMID:16602821; 1 more
- Plod1: (TS22, RNA in situ) PMID:14681479
- Trmt2a: (TS28, RT-PCR) PMID:14614146
- Npas3 (neuronal PAS domain protein 3): (TS17, RNA in situ) PMID:10534623
- Sox1: (TS28, RT-PCR); (TS22, RNA in situ) PMID:14681479
- Uso1: (TS28, RNA in situ) PMID:16602821; (TS19, RNA in situ) PMID:16602821; 1 more
- Mars1: (TS22, RNA in situ) PMID:14681479
- Lypla2: (TS22, RNA in situ) PMID:14681479
- Usp14 (ubiquitin specific peptidase 14): (TS19, RNA in situ) PMID:16602821; (TS23, RNA in situ) PMID:16602821; 1 more
- Chrm3: (TS22, RNA in situ) PMID:14681479; (TS28, RNA in situ) PMID:16602821; 2 more
- Gpr19: (TS28, RT-PCR)
- Carns1: (TS22, RNA in situ) PMID:14681479
- Ndel1: (TS22, RNA in situ) PMID:14681479
- Dhrs3: (TS19, RNA in situ) PMID:16602821; (TS23, RNA in situ) PMID:16602821; 2 more
- Fscn1: (TS17, RNA in situ) PMID:15465486; (TS22, RNA in situ) PMID:15465486; 2 more
- Lrrtm3: (TS28, knock-in reporter) PMID:24194600; (TS21, RT-PCR) PMID:17098871; 3 more
- Nrxn3: (TS23, RNA in situ) PMID:7722633
- Pdhb: (TS22, RNA in situ) PMID:14681479
- Trmt112 (tRNA methyltransferase 11-2): (TS19, RNA in situ) PMID:22685353; (TS17, RNA in situ) PMID:22685353
- Kctd18: (TS28, RNA in situ) PMID:16602821; (TS19, RNA in situ) PMID:16602821; 1 more
- Ephb4: (TS28, RT-PCR)
- Slc6a17: (TS23, RNA in situ) PMID:21267068; (TS22, RNA in situ) PMID:14681479
- Ogdh: (TS22, RNA in situ) PMID:17626619; (TS22, RNA in situ) PMID:14681479
- Ndufa2: (TS22, RNA in situ) PMID:14681479
- Pepd: (TS28, RT-PCR)
- G3bp1: (TS22, RNA in situ) PMID:14681479
- Antkmt: (TS28, knock-in reporter) PMID:24194600
- Paqr7: (TS28, knock-in reporter) PMID:24194600
- Fam120a (family with sequence similarity 120, member A): (TS28, immunohistochemistry) PMID:18413649
- Trac: (TS28, RT-PCR)
- Ext1: (TS22, RNA in situ) PMID:14681479
- H13: (TS17, RNA in situ) PMID:12972007; (TS21, RNA in situ) PMID:12972007; 4 more
- Slc67a1: (TS23, RNA in situ) PMID:21267068; (TS22, RNA in situ) PMID:14681479
- Nhsl1: (TS28, knock-in reporter) PMID:24194600
- Adat1: (TS22, RNA in situ) PMID:14681479
- Thbs1 (thrombospondin 1): (TS28, knock-in reporter) PMID:24194600
- Omp: (TS28, RNA in situ) PMID:16602821; (TS19, RNA in situ) PMID:16602821; 1 more
- Fkbpl: (TS28, knock-in reporter) PMID:24194600
- Wiz: (TS28, RNA in situ) PMID:9795207; (TS28, RNA in situ) PMID:16602821; 5 more
- Fabp3: (TS22, RNA in situ) PMID:14681479; (TS28, RT-PCR)
- Dab2: (TS28, RNA in situ) PMID:16602821; (TS23, RNA in situ) PMID:16602821; 1 more
- Ccn3: (TS23, RNA in situ) PMID:16602821; (TS28, RNA in situ) PMID:16602821; 1 more
- Ripk4: (TS22, RNA in situ) PMID:12466854
- Aldh2: (TS22, RNA in situ) PMID:14681479
- Arhgap35: (TS28, western) PMID:11044403
- Xrcc3: (TS28, knock-in reporter) PMID:24194600
- Slc9a1: (TS22, RNA in situ) PMID:14681479
- Zcchc12: (TS17, RNA in situ) PMID:19578717; (TS27, RNA in situ) PMID:16033648
- Acot7: (TS28, RNA in situ) PMID:16602821; (TS22, RNA in situ) PMID:14681479; 2 more
- Dnmt3a: (TS28, RNA in situ) PMID:16602821; (TS19, RNA in situ) PMID:16602821; 1 more
- Crim1: (TS23, RNA in situ) PMID:16602821; (TS28, RNA in situ) PMID:16602821; 1 more
- Irx2: (TS19, RNA in situ) PMID:37298722; (TS19, RNA in situ) PMID:11520674; 2 more
- Cd247 (CD247 antigen): (TS28, RT-PCR); (TS19, RNA in situ) PMID:16602821; 2 more
- Arg2: (TS22, RNA in situ) PMID:14681479
- Gpatch4: (TS27, RNA in situ) PMID:16033648
- Col6a1: (TS22, RNA in situ) PMID:14681479
- Agps: (TS22, RNA in situ) PMID:14681479
- Mageb3: (TS17, RT-PCR); (TS22, RT-PCR); 1 more
- Adk: (TS22, RNA in situ) PMID:14681479; (TS28, RT-PCR)
- Cited2: (TS21, RNA in situ) PMID:15618518; (TS17, RNA in situ) PMID:19598128; 2 more
- Jag2: (TS28, RNA in situ) PMID:16602821; (TS23, RNA in situ) PMID:16602821; 2 more
- Usp27x: (TS28, RNA in situ) PMID:16602821; (TS23, RNA in situ) PMID:16602821; 1 more
- Gabrb1: (TS22, RNA in situ) PMID:14681479
- Dcx: (TS21, immunohistochemistry) PMID:18231966; (TS20, RNA in situ) PMID:10399932; 6 more
- Pygl: (TS22, RNA in situ) PMID:14681479

Structure: midbrain
Identifier: EMAPA:16974
Parent terms: part of brain
Child terms with annotated genes: midbrain floor plate (119); midbrain lateral wall (1414); mesencephalic vesicle (17); midbrain roof plate (1799); midbrain meninges (140); cerebral aqueduct (24); midbrain tegmentum (1555); periaqueductal grey (44); midbrain reticular formation (2); midbrain vascular element (9); substantia nigra (122); ventral tegmental area (54); cerebral peduncle (8); mesomere (46)
